microRNA set: nuclear euchromatin
Species: Homo sapiens
Database: miEAA, miRPathDB GO Cellular component mature

microRNAs (7):
hsa-miR-126-3p, hsa-miR-181b-5p, hsa-miR-29c-3p, hsa-miR-30a-5p, hsa-miR-34a-5p, hsa-miR-3973, hsa-miR-99b-5p
